Organism: Candida albicans SC5314
Source: Candida Genome Database phenotype annotations

Genes whose perturbation gives this phenotype (1):
- ERG11 (sterol 14-demethylase): unspecified, unknown ploidy, classical genetics PMID:1880679

Phenotype: utilization of carbon source: absent (succinic acid)
Parent terms: is a utilization of carbon source: absent
